CYLC2 (Homo sapiens): relations recorded in curated interaction databases

CYLC2 interacts with AURKA (IntAct/BioGRID) [PMID 24412244]; BUB1 (IntAct/BioGRID) [PMID 24412244]; CDKN2A (IntAct/BioGRID) [PMID 24412244]; EGFR (IntAct/BioGRID) [PMID 24412244]; ERBB2 (IntAct/BioGRID) [PMID 24412244]; HNRNPM (IntAct/BioGRID) [PMID 30021884]; MAP2K4 (IntAct/BioGRID) [PMID 24412244]; MCC (IntAct/BioGRID) [PMID 24412244]; MLH1 (IntAct/BioGRID) [PMID 24412244]; MLH3 (IntAct/BioGRID) [PMID 24412244]; MUTYH (IntAct/BioGRID) [PMID 24412244]; NRAS (IntAct/BioGRID) [PMID 24412244]; POT1 (BioGRID) [PMID 20811636]; RSL1D1 (IntAct/BioGRID) [PMID 30021884]; SMAD2 (IntAct/BioGRID) [PMID 24412244]; STK11 (IntAct/BioGRID) [PMID 24412244]; TERF2 (BioGRID) [PMID 20811636].